# Paraplegia

Organism: Homo sapiens
Source: Enrichr library Rare Diseases GeneRIF ARCHS4 Predictions
Set type: genes associated with a disease
Resource: https://www.ncbi.nlm.nih.gov/gene/about-generif

Genes (200):
ABCA2, ABR, ACAP3, ADAM11, ADGRB2, ADORA1, AGAP2, AGAP3, AK5, APBB1, APLP1, APP, ARHGEF11, ARHGEF25, ASPNAT, ATP1A3, ATP2B2, ATP2B3, ATP6V0A1, ATXN7L3, B3GAT1, BCL2L2, BRSK1, BSN, CA11,
CADM3, CALM3, CAMK2A, CAMK2B, CAMKK2, CAMTA2, CARNS1, CDC42BPB, CEND1, CHN1, CHRM1, CLCN4, CLIP2, CLIP3, CLSTN3, CNTNAP1, CPLX1, CPLX2, CTIF, DCTN1, DIRAS1, DIRAS2, DLG4, DLGAP1, DNAJB2,
DNAJC5, DNAJC6, DNM1, DOCK3, DYNC1H1, DYNLL2, ENO2, EPB41L1, FAIM2, FAM131B, FAM163B, FAM168A, FBXL16, GABARAPL1, GABBR1, GABRD, GAS7, GDI1, GNAO1, GNB1, GPRC5B, GRIN1, HCN2, HPCAL4, IDS,
IGSF8, ITPK1, KCNA2, KCNC1, KCNC3, KCNH3, KCNJ9, KCNQ2, KCNS1, KCNT1, KCTD2, KIAA0513, KIF1A, KIF1B, KIF3C, KIF5A, KLC1, KLC2, LGI3, LMTK1, LMTK3, LYNX1, MAP1A, MAP3K10, MAP4,
MAPK8IP1, MAPK8IP2, MAPK8IP3, MAPRE3, MBP, MEGF8, MINK1, MPRIP, MTSS2, MTURN, MYO5A, NACC2, NAPB, NCDN, NCS1, NDRG2, NDRG4, NFASC, NGEF, NPTXR, NRGN, NRXN2, OLFM1, PACSIN1, PAQR6,
PDZD4, PHF24, PHYHIP, PI4KA, PIP5K1C, PKD1, PLEKHB1, PLEKHM2, PNMA8B, PPFIA3, PPFIA4, PPP2R2C, PPP2R5B, PPP3R1, PREPL, PRKAR1B, PRKCZ, PSD, RAB3A, RAB6B, RALGDS, RAP1GAP, RIMS3, RP5-1187M17.10, RPH3A,
RTN3, RUNDC3A, RUSC2, SBF1, SCAMP5, SCN1B, SEPTIN4, SEPTIN5, SIRPA, SLC12A5, SLC17A7, SLC1A2, SLC22A17, SLC25A23, SLC6A1, SLC6A17, SLC8A2, SNAP25, SNAP91, SNCB, SNPH, SORT1, SPTAN1, SPTBN4, STX1B,
STXBP1, SULT4A1, SV2B, SYN1, SYN2, SYNGR1, SYP, SYT1, TAOK2, TEF, THRA, TMEM151A, TMEM151B, TMEM235, TMEM59L, TOLLIP, TOM1L2, TPPP, TUBB4A, UNC13A, VSNL1, WBP2, YWHAG, YWHAH, ZER1
